Gene list: excretory canal(WBbt:0005775)
Species: Caenorhabditis elegans
Database: WormEnrichr library Anatomic Associations WormBase 2018
Set type: genes associated with an anatomical structure

Genes (88):
- gcy-20 (Receptor-type guanylate cyclase gcy-20)
- egl-26 (Egg-laying defective protein 26)
- smp-1 (Sema domain-containing protein;Semaphorin-1A)
- pgp-3 (Multidrug resistance protein pgp-3)
- sec-5 (Exocyst complex component 2)
- lnkn-1 (Protein linkin)
- fahd-1 (Oxaloacetate tautomerase fahd-1, mitochondrial)
- mir-241 (ncRNA)
- pacs-1 (Phosphofurin acidic cluster sorting protein 2)
- hsp-16.21 (SHSP domain-containing protein)
- ccm-3 (Programmed cell death protein 10 homolog)
- far-7 (Fatty Acid/Retinol binding protein)
- snap-29 (Soluble NSF attachment protein 29)
- djr-1.2 (Glutathione-independent glyoxalase DJR-1.2)
- glt-7 (Amino acid transporter)
- exc-9 (Cysteine-rich protein 1)
- R12C12.6 (TMEM9 protein;Transmembrane protein 9)
- nhr-67 (Nuclear hormone receptor family member nhr-67)
- akt-2 (Serine/threonine-protein kinase akt-2)
- paqr-1 (Adiponectin receptor protein 1;Progestin and adipoQ receptor-like protein 1)
- klo-1 (Glycoside hydrolase family 1 protein)
- sek-1 (Dual specificity mitogen-activated protein kinase kinase sek-1)
- ZK795.3 (Brix domain-containing protein ZK795.3)
- tat-2 (Phospholipid-transporting ATPase)
- par-6 (Partitioning defective protein 6)
- mdt-28 (Coiled-coil domain-containing protein mdt-28)
- ral-1 (small monomeric GTPase)
- hgrs-1 (Hepatocyte growth factor-regulated tyrosine kinase substrate)
- unc-53 (Adapter protein unc-53;Calponin-homology (CH) domain-containing protein)
- unc-23 (BAG domain-containing protein)
- spon-1 (Spondin-1)
- svh-2 (Tyrosine-protein kinase receptor svh-2)
- nrfl-1 (Na(+)/H(+) exchange regulatory cofactor-like protein nrfl-1)
- gsr-1 (Glutathione reductase, mitochondrial)
- rfip-1 (FIP-RBD domain-containing protein)
- aqp-8 (Aquaporin-9)
- plr-1 (putative E3 ubiquitin-protein ligase plr-1)
- dgk-1 (Diacylglycerol kinase)
- phb-2 (Mitochondrial prohibitin complex protein 2)
- crb-3 (Syndecan)
- sca-1 (Calcium-transporting ATPase)
- vha-5 (V-type proton ATPase 116 kDa subunit a 2)
- sma-1 (Spectrin beta chain)
- unc-5 (Netrin receptor unc-5)
- unc-2 (Voltage-dependent calcium channel type A subunit alpha-1)
- cgt-1 (Ceramide glucosyltransferase 1)
- pgp-4 (P-GlycoProtein related)
- sulp-5 (STAS domain-containing protein)
- rdy-2 (MARVEL domain-containing protein)
- unc-73 (CRAL-TRIO domain-containing protein;DH domain-containing protein;Rho guanine nucleotide exchange factor 26;Triple functional domain protein)
- exc-4 (Chloride intracellular channel exc-4)
- snf-3 (Sodium- and chloride-dependent betaine transporter)
- ife-2 (Eukaryotic translation initiation factor 4E-2)
- crml-1 (CARMIL pleckstrin homology domain-containing protein)
- Y18D10A.23 (Amino acid transporter transmembrane domain-containing protein)
- wts-1 (Serine/threonine-protein kinase WARTS homolog)
- sec-15 (Exocyst complex component 6)
- exc-1 (IRG-type G domain-containing protein)
- hmit-1.2 (Proton myo-inositol cotransporter hmit-1.2)
- daf-6 (SSD domain-containing protein)
- aak-2 (5'-AMP-activated protein kinase catalytic subunit alpha-2)
- lin-3 (EGF-like domain-containing protein;Protein lin-3)
- lim-8 (PDZ domain-containing protein)
- lam-3 (Laminin subunit alpha lam-3)
- ncr-1 (NPC intracellular cholesterol transporter 1 homolog 1)
- nab-1 (Neurabin-1)
- ric-19 (Resistance to inhibitors of cholinesterase protein 19)
- mir-34 (ncRNA)
- par-3 (PDZ domain-containing protein;Partitioning defective protein 3)
- cft-1 (Cystic Fibrosis Transmembrane conductance regulator homolog)
- akt-1 (Serine/threonine-protein kinase akt-1)
- phb-1 (Mitochondrial prohibitin complex protein 1)
- strd-1 (STE20-related kinase adapter protein strd-1)
- mca-1 (Plasma membrane calcium-transporting ATPase mca-1)
- sid-3 (Tyrosine-protein kinase sid-3)
- mir-58.1 (pre-microRNA mir-58.1)
- act-5 (Actin)
- sphk-1 (Sphingosine kinase 1)
- gtl-2 (LSDAT_euk domain-containing protein)
- nra-2 (Nicalin)
- vha-19 (V-type proton ATPase subunit S1)
- rsd-3 (ENTH domain-containing protein)
- lim-9 (LIM domain protein;LIM zinc-binding domain-containing protein;Protein espinas)
- slc-9B.1 (Cation/H+ exchanger transmembrane domain-containing protein)
- drr-2 (RRM domain-containing protein)
- sec-10 (Exocyst complex component 5)
- sec-8 (Exocyst complex component 4)
- unc-80 (Protein unc-80)
